Organism: Mus musculus
Source: Mouse Genome Informatics, Mammalian Phenotype annotations of single-gene genotypes

Genes whose perturbation gives this phenotype (49):
- Aire (autoimmune regulator): Aire<tm1.1(cre)Ghr>/Aire<tm1.1(cre)Ghr> PMID:21300913
- B4galt3 (UDP-Gal:betaGlcNAc beta 1,4-galactosyltransferase, polypeptide 3): B4galt3<em1Masn>/B4galt3<em1Masn> PMID:37901252
- Bach2 (BTB and CNC homology, basic leucine zipper transcription factor 2): Bach2<tm1a(EUCOMM)Wtsi>/Bach2<tm1a(EUCOMM)Wtsi>
- Card11 (caspase recruitment domain family, member 11): Card11<m1Btlr>/Card11<m1Btlr> PMID:19260764
- Carmil2 (capping protein regulator and myosin 1 linker 2): Carmil2<bas>/Carmil2<tm1a(KOMP)Mbp> PMID:23793062; Carmil2<bas>/Carmil2<bas> PMID:23793062
- Ccl27a (C-C motif chemokine ligand 27A): Ccl27a<tm1.1(KOMP)Vlcg>/Ccl27a<tm1.1(KOMP)Vlcg> PMID:35663027
- Cd1d1 (CD1d1 antigen): Cd1d1<tm1Luc>/Cd1d1<tm1Luc> PMID:16339525
- Cd27 (CD27 antigen): Cd27<tm1Jbo>/Cd27<tm1Jbo> PMID:23547099
- Cd28 (CD28 antigen): Cd28<tm1Mak>/Cd28<tm1Mak> PMID:23065717
- Cd40lg (CD40 ligand): Cd40lg<tm1Flv>/Cd40lg<tm1Flv> PMID:15467837
- Cd70 (CD70 antigen): Cd70<tm1(cre)Jbo>/Cd70<tm1(cre)Jbo> PMID:23547099
- Cd86 (CD86 antigen): Cd86<tm1Shr>/Cd86<tm1Shr> PMID:15467837
- E2f1 (E2F transcription factor 1): E2f1<tm1Meg>/E2f1<tm1Meg> PMID:15470032
- Fads1 (fatty acid desaturase 1): Fads1<Gt(IST11525H2)Tigm>/Fads1<Gt(IST11525H2)Tigm> PMID:22534642
- Foxp3 (forkhead box P3): Foxp3<tm7.2Ayr>/Foxp3<tm7.2Ayr> PMID:20072126; Foxp3<tm7.2Ayr>/Foxp3<+> PMID:20072126; Foxp3<tm6.2Ayr>/Foxp3<tm6.2Ayr> PMID:20072126; 3 more
- Gmds (GDP-mannose 4, 6-dehydratase): Gmds<tm1a(KOMP)Wtsi>/Gmds<tm1a(KOMP)Wtsi>
- Gpr15 (G protein-coupled receptor 15): Gpr15<tm1.1Litt>/Gpr15<tm1.1Litt> PMID:23661644
- H2-Ab1 (histocompatibility 2, class II antigen A, beta 1): H2-Ab1<b-tm1.1Jssh>/H2-Ab1<b-tm1.1Jssh> PMID:23712430
- Ier3 (immediate early response 3): Ier3<tm1Mxw>/Ier3<tm1Mxw> PMID:19923449
- Ikbkg (inhibitor of kappaB kinase gamma): Ikbkg<m1Btlr>/Y
- Il15 (interleukin 15): Il15<tm1Imx>/Il15<tm1Imx> PMID:23805138
- Il2 (interleukin 2): Il2<tm1Hor>/Il2<tm1Hor> PMID:12196288
- Il2rb (interleukin 2 receptor, beta chain): Il2rb<tm1Mak>/Il2rb<tm1Mak> PMID:12196288
- Lancl2 (LanC (bacterial lantibiotic synthetase component C)-like 2): Lancl2<tm2a(KOMP)Wtsi>/Lancl2<tm2a(KOMP)Wtsi> PMID:27936058
- Lgals9 (lectin, galactose binding, soluble 9): Lgals9<tm1Glp>/Lgals9<tm1Glp> PMID:18282810
- Map3k14 (mitogen-activated protein kinase kinase kinase 14): Map3k14<aly>/Map3k14<aly> PMID:17060023
- Marchf1 (membrane associated ring-CH-type finger 1): Marchf1<tm1.1Sish>/Marchf1<tm1.1Sish> PMID:23712430
- Mir125a (microRNA 125a): Mir125a<tm1Smoc>/Mir125a<tm1Smoc> PMID:25963922
- Mir155 (microRNA 155): Mir155<tm1.1Brd>/Mir155<tm1.1Brd> PMID:19234151; Mir155<tm1.1Rsky>/Mir155<tm1.1Rsky> PMID:26163372
- Myct1 (myc target 1): Myct1<em1Choi>/Myct1<em1Choi> PMID:33658356
- Ncf2 (neutrophil cytosolic factor 2): Ncf2<tm1a(EUCOMM)Wtsi>/Ncf2<tm1a(EUCOMM)Wtsi>
- Nfkb1 (nuclear factor of kappa light polypeptide gene enhancer in B cells 1, p105): Nfkb1<tm1Sley>/Nfkb1<tm1Sley> PMID:19060899; Nfkb1<tm1a(KOMP)Wtsi>/Nfkb1<tm1a(KOMP)Wtsi> PMID:24652767
- Nfkbia (nuclear factor of kappa light polypeptide gene enhancer in B cells inhibitor, alpha): Nfkbia<tm1.1Smiy>/Nfkbia<tm1.1Smiy> PMID:21333553
- Pclaf (PCNA clamp associated factor): Pclaf<tm1a(EUCOMM)Wtsi>/Pclaf<tm1a(EUCOMM)Wtsi>
- Pdcd1 (programmed cell death 1): Pdcd1<tm1.1Liux>/Pdcd1<tm1.1Liux> PMID:22949674
- Pip4k2c (phosphatidylinositol-5-phosphate 4-kinase, type II, gamma): Pip4k2c<tm1b(KOMP)Wtsi>/Pip4k2c<tm1b(KOMP)Wtsi> PMID:27313209
- Rwdd1 (RWD domain containing 1): Rwdd1<tm1b(KOMP)Wtsi>/Rwdd1<tm1b(KOMP)Wtsi>
- Sik3 (SIK family kinase 3): Sik3<tm1a(EUCOMM)Hmgu>/Sik3<tm1a(EUCOMM)Hmgu>
- Stim1 (stromal interaction molecule 1): Stim1<tm3Ics>/Stim1<+> PMID:30576443
- Tespa1 (thymocyte expressed, positive selection associated 1): Tespa1<tm1Smoc>/Tespa1<tm1Smoc> PMID:22561606
- Thbs1 (thrombospondin 1): Thbs1<tm1Hyn>/Thbs1<tm1Hyn> PMID:19700744
- Themis (thymocyte selection associated): Themis<tm1Lov>/Themis<tm1Lov> PMID:19597498; Themis<5AT161>/Themis<5AT161> PMID:19597497
- Traf3ip3 (TRAF3 interacting protein 3): Traf3ip3<tm1b(KOMP)Wtsi>/Traf3ip3<tm1b(KOMP)Wtsi> PMID:26195727
- Trim56 (tripartite motif-containing 56): Trim56<tm1a(EUCOMM)Wtsi>/Trim56<tm1a(EUCOMM)Wtsi>
- Usp17lc (ubiquitin specific peptidase 17-like C): Usp17lc<tm1Khb>/Usp17lc<+> PMID:22984479
- Vdr (vitamin D (1,25-dihydroxyvitamin D3) receptor): Vdr<tm1Ska>/Vdr<tm1Ska> PMID:17959935
- Xcl1 (chemokine (C motif) ligand 1): Xcl1<tm1.1Dnax>/Xcl1<tm1.1Dnax> PMID:21300913
- Zap70 (zeta-chain (TCR) associated protein kinase): Zap70<m1Saka>/Zap70<m1Saka> PMID:19841086; Zap70<tm2.1Weis>/Zap70<tm2.1Weis> PMID:19841086
- Zfp335 (zinc finger protein 335): Zfp335<blt>/Zfp335<blt> PMID:25343476

Further genes annotated to more specific terms (11):
Batf Cd38 Diaph1 Duoxa2 Elmo1 Gm5148 Ikbkb Ikzf1 Itk Ptpn6 Rasgrp1

Phenotype: decreased regulatory T cell number
reduced number of the specialized subpopulation of T cells that act to suppress activation of the immune system and thus maintain immune system homeostasis and prevent pathological self-reactivity
Identifier: MP:0004974
Synonyms: decreased suppressor T cell number; decreased Treg cell number; reduced regulatory T cell number; reduced Treg cell number
Parent terms: is a abnormal regulatory T cell number; is a decreased T cell number
Child terms with annotated genes: absent regulatory T cells (1); decreased CD4-positive, CD25-positive, alpha-beta regulatory T cell number (18)
